GDP binding (GO:0019003)
Rattus norvegicus, miEAA, GO Annotations indirect mature

microRNAs (8):
rno-let-7a-5p, rno-miR-133a-5p, rno-miR-141-3p, rno-miR-15b-5p, rno-miR-16-5p, rno-miR-195-5p, rno-miR-200a-3p, rno-miR-214-3p
